# transcription by RNA polymerase II

Organism: Saccharomyces cerevisiae S288C
Source: Gene Ontology annotations
Aspect: biological process
Evidence codes: IBA biological aspect of ancestor; IDA direct assay; IEA electronic annotation; IGI genetic interaction; IMP mutant phenotype; IPI physical interaction

The synthesis of RNA from a DNA template by RNA polymerase II (RNAP II), originating at an RNA polymerase II promoter. Includes transcription of messenger RNA (mRNA) and certain small nuclear RNAs (snRNAs).

Genes annotated directly (54):
- TAF2 (transcription initiation factor TFIID subunit TAF2): involved in, IDA PMID:12138208; IDA PMID:15448131; IEA
- RPB7 (DNA-directed RNA polymerase II subunit RPB7): involved in, IGI with RPB4 PMID:10082533
- TAF4 (Taf4p): involved in, IDA PMID:12138208; IDA PMID:15448131
- RPB3 (DNA-directed RNA polymerase II core subunit RPB3): involved in, IMP PMID:2685562; IBA
- SSL1 (TFIIH/NER complex subunit SSL1): involved in, IDA PMID:19818408
- RPB9 (DNA-directed RNA polymerase II core subunit RPB9): involved in, IMP PMID:17179178
- TFB1 (TFIIH/NER complex subunit TFB1): involved in, IDA PMID:19818408; IBA
- TFB3 (TFIIH/NER complex subunit TFB3): involved in, IDA PMID:19818408
- RSF1 (Rsf1p): involved in, IMP PMID:12734673
- TFB5 (TFIIH complex subunit TFB5): involved in, IDA PMID:19818408; IBA
- BRE1 (E3 ubiquitin-protein ligase BRE1): involved in, IGI with RPB9 PMID:15632065; IPI with PAF1 PMID:19531475
- RPO21 (DNA-directed RNA polymerase II core subunit RPO21): involved in, IMP PMID:3299050; IEA
- RPC10 (DNA-directed RNA polymerase core subunit RPC10): involved in, IMP PMID:10531351
- TAF11 (TATA-binding protein-associated factor TAF11): involved in, IDA PMID:12138208; IDA PMID:15448131; IMP PMID:9083082
- SOH1 (mediator complex subunit SOH1): involved in, IDA PMID:19368889
- RAD6 (E2 ubiquitin-conjugating protein RAD6): involved in, IPI with RPO21 PMID:15632065
- NHP6B (high-mobility group nucleosome-binding protein): involved in, IGI with NHP6A PMID:8946917; IEA
- SPT3 (transcriptional regulator SPT3): involved in, IMP PMID:12370284; IEA
- CCL1 (TFIIH complex kinase subunit CCL1): involved in, IDA PMID:19818408
- RPB4 (DNA-directed RNA polymerase II subunit RPB4): involved in, IMP PMID:11577101
- SPT6 (chromatin-remodeling histone chaperone SPT6): involved in, IMP PMID:18086892; IMP (part of cellular response to stress) PMID:19620280; IMP (part of G1/S transition of mitotic cell cycle) PMID:20502685; IMP (happens during cellular response to glucose stimulus) PMID:6392016; 1 more
- TFA2 (transcription factor TFIIE subunit TFA2): involved in, IDA PMID:1331084; IDA PMID:1429681; IDA PMID:7961670; IGI with TFA1 PMID:9405484
- RAD2 (ssDNA endodeoxyribonuclease RAD2): involved in, IGI with DST1 PMID:12110180; IGI with RAD26 PMID:12110180
- TAF7 (TATA-binding protein-associated factor TAF7): involved in, IDA PMID:12138208; IDA PMID:15448131
- MED4 (Med4p): involved in, IDA PMID:9420330
- RPO26 (DNA-directed RNA polymerase core subunit RPO26): involved in, IMP PMID:12697831; IBA
- TAF1 (histone acetyltransferase): involved in, IDA PMID:12138208; IDA PMID:15448131; IMP PMID:9288741; IMP PMID:9288742; 1 more
- TAF10 (Taf10p): involved in, IDA PMID:12138208; IDA PMID:15448131; IMP PMID:8662725
- TFA1 (transcription factor TFIIE subunit TFA1): involved in, IDA PMID:1331084; IDA PMID:1429681; IDA PMID:7961670; IMP PMID:9188494; 1 more
- RPB10 (DNA-directed RNA polymerase core subunit RPB10): involved in, IMP PMID:17179178; IBA
- RPB2 (DNA-directed RNA polymerase II core subunit RPB2): involved in, IMP PMID:2406558
- SSL2 (TFIIH/NER complex ATPase/helicase subunit SSL2): involved in, IDA PMID:19818408
- TAF6 (TATA-binding protein-associated factor TAF6): involved in, IDA PMID:12138208; IDA PMID:15448131
- RAD3 (TFIIH/NER complex ATP-dependent 5'-3' DNA helicase subunit RAD3): involved in, IDA PMID:19818408; IBA
- HFI1 (Hfi1p): involved in, IMP PMID:9154821
- TAF12 (Taf12p): involved in, IMP PMID:10751405; IMP PMID:11561287; IDA PMID:12138208; IMP PMID:12582246; 1 more
- FPR1 (peptidylprolyl isomerase FPR1): involved in, IMP PMID:32603360
- RBA50 (Rba50p): involved in, IMP PMID:15282305; IEA
- RPB5 (DNA-directed RNA polymerase core subunit RPB5): involved in, IMP PMID:17179178; IGI with RPO21 PMID:9860960; IMP PMID:9860960; IBA
- TAF3 (Taf3p): involved in, IDA PMID:12138208; IDA PMID:15448131
- INO80 (chromatin-remodeling ATPase INO80): involved in, IDA PMID:10952318; IMP PMID:10952318; IEA
- TAF5 (chromatin modification protein): involved in, IDA PMID:12138208; IDA PMID:15448131
- TAF9 (chromatin modification protein): involved in, IMP PMID:10747053; IDA PMID:12138208; IDA PMID:15448131
- RTR1 (RNA polymerase II subunit B1 CTD phosphatase RTR1): involved in, IGI with RPB5 PMID:18408053; IGI with RPB7 PMID:18408053; IGI with RPB9 PMID:18408053; IGI with RPB4 PMID:18408053; 2 more
- TAF13 (Taf13p): involved in, IDA PMID:12138208; IDA PMID:15448131; IEA; IBA
- TFB4 (TFIIH/NER complex subunit TFB4): involved in, IDA PMID:19818408
- TFB2 (TFIIH/NER complex subunit TFB2): involved in, IDA PMID:19818408; IEA
- BUR6 (negative cofactor 2 transcription regulator complex subunit BUR6): involved in, IBA
- NUT1 (Nut1p): involved in, IDA PMID:19368889
- TAF8 (Taf8p): involved in, IDA PMID:12138208; IDA PMID:15448131; IBA
- TAF14 (TATA-binding protein-associated factor TAF14): involved in, IDA PMID:12138208; IDA PMID:15448131
- RPB8 (DNA-directed RNA polymerase core subunit RPB8): involved in, IPI with RPO21 PMID:11486042
- RPB11 (DNA-directed RNA polymerase II core subunit RPB11): involved in, IMP PMID:17179178; IEA; IBA
- KIN28 (TFIIH complex serine/threonine-protein kinase subunit KIN28): involved in, IDA PMID:19818408; IMP PMID:7760796; IMP PMID:7783209

Genes annotated directly: involved in, IEA (6):
CHD1, NHP6A, RSC4, SPT16, STH1, TFG2

Further genes annotated to more specific terms (122):
- TOA2 (transcription initiation factor IIA subunit gamma)
- SUB1 (chromatin-binding transcription coactivator SUB1)
- TEA1 (Tea1p)
- STO1 (Sto1p)
- NPL6 (Npl6p)
- PAF1 (Paf1p)
- ISW2 (DNA translocase)
- YTH1 (cleavage polyadenylation factor RNA-binding subunit YTH1)
- GAL11 (Gal11p)
- SEN1 (DNA/RNA helicase SEN1)
- SRB2 (Srb2p)
- ARP7 (Arp7p)
- RSC2 (Rsc2p)
- SNF2 (SWI/SNF catalytic subunit SNF2)
- SYC1 (cleavage polyadenylation factor subunit SYC1)
- SUB2 (ATP-dependent RNA helicase SUB2)
- HOT1 (Hot1p)
- PTA1 (RNA-processing protein PTA1)
- SSU72 (RNA polymerase II subunit A C-terminal domain phosphatase)
- RCO1 (Rco1p)
- NAB3 (Nab3p)
- TFB6 (TFIIH complex subunit TFB6)
- RAI1 (decapping nuclease)
- THO2 (Tho2p)
- NUT2 (mediator complex subunit NUT2)
- MED2 (Med2p)
- ROX3 (Rox3p)
- SKN7 (kinase-regulated stress-responsive transcription factor SKN7)
- MED8 (RNA polymerase II mediator complex subunit MED8)
- THP1 (Thp1p)
- SPT15 (TATA-binding protein)
- GLC7 (type 1 serine/threonine-protein phosphatase catalytic subunit GLC7)
- HIR1 (Hir1p)
- RSC58 (Rsc58p)
- FKH1 (forkhead family transcription factor FKH1)
- SWR1 (chromatin-remodeling protein SWR1)
- RSC9 (Rsc9p)
- MPE1 (cleavage polyadenylation factor subunit MPE1)
- NCB2 (negative cofactor 2 transcription regulator complex subunit NCB2)
- HIR3 (Hir3p)
- MCM5 (MCM DNA helicase complex subunit MCM5)
- RSC3 (Rsc3p)
- RSC1 (RSC subunit protein RSC1)
- THO1 (Tho1p)
- RTT102 (Rtt102p)
- SIN4 (Sin4p)
- MFT1 (Mft1p)
- RGR1 (Rgr1p)
- THP2 (Thp2p)
- CTR9 (Ctr9p)
- PGD1 (Pgd1p)
- ESS1 (peptidylprolyl isomerase ESS1)
- REF2 (RNA-processing protein REF2)
- HIR2 (Hir2p)
- RPD3 (histone deacetylase RPD3)
- SRB5 (Srb5p)
- RSC30 (Rsc30p)
- RSC8 (Rsc8p)
- TOP1 (DNA topoisomerase 1)
- CFT1 (cleavage/polyadenylation factor CFT1)
- LEO1 (Paf1-complex subunit LEO1)
- SPT5 (transcription elongation factor SPT5)
- REB1 (DNA-binding protein REB1)
- SET3 (histone-binding protein SET3)
- DBP2 (DEAD-box ATP-dependent RNA helicase DBP2)
- STB5 (Stb5p)
- HMO1 (Hmo1p)
- SGV1 (cyclin-dependent serine/threonine protein kinase SGV1)
- YSH1 (cleavage polyadenylation factor subunit YSH1)
- CBC2 (nuclear cap-binding protein subunit CBC2)
- HPC2 (Hpc2p)
- CFT2 (cleavage polyadenylation factor subunit CFT2)
- POP2 (CCR4-NOT core DEDD family RNase subunit POP2)
- RTT106 (Rtt106p)
- HPR1 (Hpr1p)
- SRB6 (Srb6p)
- TBF1 (Tbf1p)
- YRA1 (RNA-binding protein YRA1)
- LDB7 (Ldb7p)
- DST1 (transcription elongation factor DST1)
- SRB7 (Srb7p)
- RAT1 (ssRNA exonuclease RAT1)
- PFS2 (cleavage polyadenylation factor subunit PFS2)
- ELA1 (elongin A)
- NRD1 (Nrd1 complex RNA-binding subunit)
- ARP9 (Arp9p)
- SFH1 (Sfh1p)
- HTZ1 (histone H2AZ)
- BUR2 (Bur2p)
- CSE2 (Cse2p)
- CDC36 (CCR4-NOT core subunit CDC36)
- SPT4 (transcription elongation factor SPT4)
- RTF1 (RNA polymerase-associated protein)
- SWD3 (Swd3p)
- DAL81 (Dal81p)
- PAP1 (polynucleotide adenylyltransferase PAP1)
- PTI1 (cleavage polyadenylation factor subunit PTI1)
- TEX1 (Tex1p)
- YTA7 (chromatin segregase YTA7)
- MED7 (mediator complex subunit MED7)
- TYE7 (Tye7p)
- MED6 (mediator complex subunit MED6)
- SRB4 (Srb4p)
- ISW1 (chromatin-remodeling ATPase ISW1)
- NOT5 (CCR4-NOT core subunit NOT5)
- EAF3 (Eaf3p)
- RNT1 (ribonuclease III)
- TFG1 (transcription factor IIF subunit TFG1)
- FIP1 (cleavage polyadenylation factor subunit FIP1)
- CDC39 (CCR4-NOT core subunit CDC39)
- SUA7 (transcription factor SUA7)
- MED11 (Med11p)
- TOA1 (transcription initiation factor IIA large subunit)
- SPT2 (Spt2p)
- HTL1 (Htl1p)
- ELF1 (Elf1p)
- SUS1 (Sus1p)
- SWD2 (WD-repeat containing protein SWD2)
- PCF11 (Pcf11p)
- MED1 (Med1p)
- CDC73 (Cdc73p)
- CCR4 (CCR4-NOT core exoribonuclease subunit CCR4)

Identifier: GO:0006366
Synonyms: transcription from Pol II promoter; transcription from RNA polymerase II promoter
Parent terms: is a DNA-templated transcription
Child terms with annotated genes: snoRNA transcription by RNA polymerase II (4); RNA polymerase II promoter clearance (1); transcription initiation at RNA polymerase II promoter (80); transcription elongation by RNA polymerase II (77); termination of RNA polymerase II transcription (34); mRNA transcription by RNA polymerase II (3)
